Gene list: diseasesusceptibility
Species: Homo sapiens
Database: Harmonizome dataset GeneRIF Biological Term Annotations
Set type: biological term
Association: gene-biological term associations from literature-supported statements describing functions of genes
Measurement: association by literature curation

Genes (8):
- ACSL6 (acyl-CoA synthetase long chain family member 6)
- ATXN2 (ataxin 2)
- DLG5 (discs large MAGUK scaffold protein 5)
- EPHX2 (epoxide hydrolase 2)
- EXOG (exo/endonuclease G)
- PINK1 (PTEN induced kinase 1)
- SFTPD (surfactant protein D)
- TNFSF12 (TNF superfamily member 12)
